Tetrahexosylceramide (d18:1/25:0)
Homo sapiens, Harmonizome dataset HMDB Metabolites of Enzymes

Link: http://www.hmdb.ca/metabolites/HMDB04968
Set type: metabolite
Association: protein-metabolite associations by manual literature curation
Measurement: association by literature curation

Genes (57):
- ASAH2B (N-acylsphingosine amidohydrolase 2B)
- PIGL (phosphatidylinositol glycan anchor biosynthesis class L)
- PLEKHA8 (pleckstrin homology domain containing A8)
- SMPD2 (sphingomyelin phosphodiesterase 2)
- PIGU (phosphatidylinositol glycan anchor biosynthesis class U)
- KLRB1 (killer cell lectin like receptor B1)
- GBGT1 (globoside alpha-1,3-N-acetylgalactosaminyltransferase 1 (FORS blood group))
- ASAH2 (N-acylsphingosine amidohydrolase 2)
- PIGO (phosphatidylinositol glycan anchor biosynthesis class O)
- GPAA1 (glycosylphosphatidylinositol anchor attachment 1)
- ACER2 (alkaline ceramidase 2)
- CERT1 (ceramide transporter 1)
- GBA2 (glucosylceramidase beta 2)
- CD1E (CD1e molecule)
- LBP (lipopolysaccharide binding protein)
- ACER1 (alkaline ceramidase 1)
- B3GALT5 (beta-1,3-galactosyltransferase 5)
- PIGB (phosphatidylinositol glycan anchor biosynthesis class B)
- CD1B (CD1b molecule)
- PIGQ (phosphatidylinositol glycan anchor biosynthesis class Q)
- GLTP (glycolipid transfer protein)
- PIGW (phosphatidylinositol glycan anchor biosynthesis class W)
- GBA1 (glucosylceramidase beta 1)
- CD1D (CD1d molecule)
- PIGC (phosphatidylinositol glycan anchor biosynthesis class C)
- CERS1 (ceramide synthase 1)
- ASAH1 (N-acylsphingosine amidohydrolase 1)
- PLEKHA8P1 (pleckstrin homology domain containing A8 pseudogene 1)
- PIGS (phosphatidylinositol glycan anchor biosynthesis class S)
- GM2A (ganglioside GM2 activator)
- PIGZ (phosphatidylinositol glycan anchor biosynthesis class Z (Gwada blood group))
- SMPD1 (sphingomyelin phosphodiesterase 1)
- PIGX (phosphatidylinositol glycan anchor biosynthesis class X)
- ENPP7 (ectonucleotide pyrophosphatase/phosphodiesterase 7)
- CPTP (ceramide-1-phosphate transfer protein)
- PIGF (phosphatidylinositol glycan anchor biosynthesis class F)
- PIGH (phosphatidylinositol glycan anchor biosynthesis class H)
- PIGN (phosphatidylinositol glycan anchor biosynthesis class N)
- CD1A (CD1a molecule)
- GLTPD2 (glycolipid transfer protein domain containing 2)
- CD1C (CD1c molecule)
- GALC (galactosylceramidase)
- PIGT (phosphatidylinositol glycan anchor biosynthesis class T)
- PIGG (phosphatidylinositol glycan anchor biosynthesis class G (EMM blood group))
- PIGY (phosphatidylinositol glycan anchor biosynthesis class Y)
- ABCA7 (ATP binding cassette subfamily A member 7)
- PIGK (phosphatidylinositol glycan anchor biosynthesis class K)
- PIGP (phosphatidylinositol glycan anchor biosynthesis class P)
- CERS5 (ceramide synthase 5)
- NPC2 (NPC intracellular cholesterol transporter 2)
- PIGA (phosphatidylinositol glycan anchor biosynthesis class A)
- SMPD4 (sphingomyelin phosphodiesterase 4)
- PIGV (phosphatidylinositol glycan anchor biosynthesis class V)
- SMPD3 (sphingomyelin phosphodiesterase 3)
- PIGM (phosphatidylinositol glycan anchor biosynthesis class M)
- B3GNT5 (UDP-GlcNAc:betaGal beta-1,3-N-acetylglucosaminyltransferase 5)
- UGCG (UDP-glucose ceramide glucosyltransferase)
